GO term: acid-amino acid ligase activity
Species: Dictyostelium discoideum
Database: Gene Ontology annotations
Description: Catalysis of the ligation of an acid to an amino acid via a carbon-nitrogen bond, with the concomitant hydrolysis of the diphosphate bond in ATP or a similar triphosphate.
Identifier: GO:0016881
Synonyms: peptide synthase activity
Parent terms: is a ligase activity, forming carbon-nitrogen bonds
Child terms with annotated genes: tetrahydrofolylpolyglutamate synthase activity (1); glutamate-cysteine ligase activity (1); glutathione synthase activity (1); pantoate-beta-alanine ligase activity (1); phosphopantothenate--cysteine ligase activity (1); phosphoribosylaminoimidazolesuccinocarboxamide synthase activity (1); tubulin-tyrosine ligase activity (1); protein-glycine ligase activity (1)
Aspect: molecular function
Evidence codes: IBA biological aspect of ancestor; IEA electronic annotation

Genes annotated directly (4):
- DDB_G0286821 (hypothetical protein): enables, IBA; IEA
- DDB_G0287389 (hypothetical protein): enables, IBA; IEA
- DDB_G0294004 (hypothetical protein): enables, IBA; IEA
- folC (folylpolyglutamate synthase): enables, IEA

Further genes annotated to more specific terms (7):
DDB_G0278903, DDB_G0281541, DDB_G0282611, gcsA, gshB, panC, purC/E
